Vitis rotundifolia: curated Gene Ontology annotations
Source: UniProt-GOA
Evidence codes: IDA direct assay; IMP mutant phenotype; ISS sequence or structural similarity

cytoplasm (cellular component, GO:0005737)
- RUN1 (Disease resistance protein RUN1): located in, IDA PMID:24033846
- RPV1 (Disease resistance protein RPV1): located in, IDA PMID:24033846

extracellular region (cellular component, GO:0005576)
- P86103 (Peroxidase 1): located in, ISS

nucleus (cellular component, GO:0005634)
- RUN1: located in, IDA PMID:24033846
- RPV1: located in, IDA PMID:24033846

NAD+ catabolic process (biological process, GO:0019677)
- RUN1: involved in, IDA PMID:31439792

defense response to fungus (biological process, GO:0050832)
- RUN1: involved in, IMP PMID:24033846
- RPV1: involved in, IMP PMID:24033846

positive regulation of programmed cell death (biological process, GO:0043068)
- RUN1: involved in, IDA PMID:31439792
- RPV1: involved in, IDA PMID:28008335

NAD+ nucleosidase activity (molecular function, GO:0003953)
- RUN1: enables, IDA PMID:31439792

NADP+ nucleosidase activity (molecular function, GO:0050135)
- RUN1: enables, IDA PMID:31439792

glucan endo-1,3-beta-D-glucosidase activity (molecular function, GO:0042973)
- P86102 (Glucan endo-1,3-beta-glucosidase): enables, ISS

protein homodimerization activity (molecular function, GO:0042803)
- RPV1: enables, IDA PMID:28008335
